# Euarchontoglires

Organism: Homo sapiens
Source: miEAA, MirGeneDB node family precursor

microRNAs (2):
hsa-mir-511 hsa-mir-770
